Relations of Homo sapiens DAGLA in MSigDB transcription factor motif sets, through Pathway Commons

DAGLA has its expression controlled by AR; ATF2; EGR4; ELK1; GTF3A; IRF8; MAZ; NFIL3; SP1; TCF3.